Organism: Macaca mulatta
Source: Gene Ontology annotations
Aspect: molecular function
Evidence codes: IBA biological aspect of ancestor; IEA electronic annotation

Genes annotated directly (1):
- AGMAT (agmatinase (putative)): enables, IBA; IEA

GO term: guanidinobutyrase activity
Catalysis of the reaction: 4-guanidinobutanoate + H2O = 4-aminobutanoate + urea.
Identifier: GO:0047971
Parent terms: is a hydrolase activity, acting on carbon-nitrogen (but not peptide) bonds, in linear amidines
